# 6-Iodonordihydrocapsaicin

Organism: Homo sapiens
Source: DSigDB
Evidence: PubChem bioassay activity

Targets (4):
- CYP1A2 (cytochrome P450 family 1 subfamily A member 2)
- CYP2D6 (cytochrome P450 family 2 subfamily D member 6 (gene/pseudogene)): Potency 7.9433 uM
- CYP3A4 (cytochrome P450 family 3 subfamily A member 4): Potency 3.1623 uM
- TP53 (tumor protein p53): Potency 31.6228 uM
